lysosome organization (GO:0007040)
Caenorhabditis elegans, WormEnrichr library GO Biological Process 2018

Set type: genes annotated to a Gene Ontology biological process

Genes (19):
aexr-2, apb-3, apm-3, ccz-1, ced-1, cln-3.1, cln-3.2, cln-3.3, ctns-1, cup-14, cup-15, cup-5, glo-1, mrp-4, tat-1, umps-1, unc-108, vps-11, vps-18
